# hsa-miR-377-3p

Organism: Homo sapiens
Source: ENCORI (starBase), predicted sites supported by Argonaute CLIP-seq

Targets (1687):
EML4, KDM2A, CAPZB, CXCL5, CHID1, C12orf43, RBBP9, ACVR2B, MTMR12, AC008758.1, RPL5, SLC12A2, MEF2D, MEX3C, MADD, OPN3, MRPL20, CRBN, GASK1B, IBTK, AASDHPPT, WASF1, SYN2, ERC1, NBPF15,
VGLL3, SMURF1, TTYH3, UBE2D2, STK38L, DENND11, INO80D, LNPEP, ARHGAP1, ELK4, MAP2K3, SPINT2, TMED7, WDR45B, RFLNB, SAMSN1, ANTXR1, FSTL5, TLE3, PRDM2, SLC7A1, GLUD1, ERP29, KMT2D, MRTFB,
LIX1L, VANGL2, MIDEAS, ADAMTS5, LCORL, SMARCE1, PRELID3B, PPP4R1, SETD5, BRD4, GLB1, MEPCE, ANLN, PPP4C, PPM1B, UBXN4, YY1, OTULIN, FZD3, TSC1, TF, STK40, MRPS25, RB1CC1, SLC38A10,
MAN1A1, AP3M2, ZDHHC22, DNAJC6, NOP10, TMTC2, E2F7, CD274, TASOR, CLIP2, NUDT16, VCPIP1, NUFIP2, STARD13, NECTIN4, SESN1, GRAMD1A, TSNAX-DISC1, FOXJ3, DNAJB14, NECAB1, SNX11, ZNF775, SLC5A3, CRIP2,
ATP13A3, SLC36A1, ZNF24, ZBTB40, DAAM1, KCNA4, INTS2, RNF182, ILRUN, PPP1R12A, CLDN11, NUP62, MTPN, CADM1, ZDHHC18, RBM15B, HLF, PRC1, SMIM13, ID4, PRCC, ADGRF5, LONRF2, SRPK2, BTRC,
SLC71A1, MRTFA, SOX9, GABRA4, HSBP1, PHF6, CIAO1, TMED7-TICAM2, C5orf22, CNR1, LIN28B, ADIPOR2, IPO9, EBP, NAA25, LYPD3, CARMIL1, MINDY3, BCL2L1, DUSP22, GATA6, IARS1, AQP4, NCOA6, MARCKS,
THSD4, P4HA2, HIP1, SLC30A9, FAM8A1, HNRNPF, GPRASP3, SLITRK4, PRP4K, PARM1, BICD1, PFKFB3, HK1, LONP2, P4HA1, ZBTB38, SOWAHC, BAZ2A, EDIL3, RTN3, BSDC1, CBX3, LTO1, BIRC5, CTNND1,
MAGI1, RASSF8, PDE3A, GPR63, C18orf21, AC092143.1, KMT2C, COL1A2, LEPROTL1, RRM2, SOD1, VDAC3, AL136295.1, ZFX, TXNRD1, STC2, SNX1, GID8, UTP23, TMEM33, NIPA1, VDAC1, RPRD1A, NCEH1, OPALIN,
GPR107, DSN1, AC091551.1, WNT10B, TEAD1, HIF1AN, GRAP, ARFGAP1, SESN2, DDX3X, KCMF1, SPECC1L-ADORA2A, CDCA4, YTHDF1, CRAMP1, TRAPPC6B, ICMT, PHTF2, FOXQ1, PIAS1, EIF3F, CREB3L2, ARL8A, SS18, PDS5B,
AC118553.2, TBCEL, RB1, ASAH1, NRF1, MLXIP, PKDCC, TNFRSF1B, SEC61G, CSRNP3, ATXN1, LCOR, ZNF783, ATP11A, EXTL3, KALRN, PITX2, SLC35E1, EP300, ATMIN, FGB, B3GALT6, NUP50, NCAPD3, ATXN7,
ITGB8, RBFOX1, EP400, SPP1, ATL2, SMIM8, DPY19L4, KCTD20, GNPDA1, MIMS1, ALDH9A1, AKIRIN2, DHX33, MBNL3, SLC49A4, GARRE1, RUNX1T1, LUC7L3, E2F1, COL12A1, ARK2N, ARF1, AK3, RCOR1, RPS6KB1,
SYT11, PRRG1, UBE2B, C1QL3, MPZL1, RC3H2, AC068831.6, SELENOI, SYT5, B4GALT6, ADAMTS9, ADRB1, LPCAT2, TBR1, MASTL, SNRPA, TBL1XR1, NOVA2, MYCBP, GLYCTK, EPAS1, XIAP, AGPS, AKTIP, DPY19L3,
BCL2L11, NF2, SUOX, TPPP, PABIR2, SLC38A4, PLS1, DDX51, TSLIG3A, SLC7A6, LAMP3, GOLGA8A, TRIM35, KAT6A, CARF, ATL3, FAM222B, GRB10, PSKH1, DUSP11, FOXO3, CYP51A1, CNPPD1, DCN, INHBE,
ARNT2, WBP1L, HMGB3, USP33, PKD2, ADARB1, MTCH2, RPP30, IRX2, IQSEC2, CCND2, SLK, RIN2, SVIP, STRN4, PNN, IPMK, CDK5R1, AC244197.3, TIMCC, GLS, ATXN2L, HIPK1, MRPL42, CD59,
AP1G1, ECT2, RBMS1, BCL10, WDR37, TSPYL1, ACYP2, VOPP1, MRPL30, PSME3, FECH, GLG1, SLC35F2, CNN2, DLC1, DCLK1, ARMCX5-GPRASP2, SEPTIN11, HNRNPK, TMEM87B, SKAP2, EID1, RCC1L, TECPR2, SLTM,
BET1L, CDC27, TOMM70, MACROH2A1, CDH13, PREB, PTPRC, TMEM14B, YIPF5, ABLIM1, TNKS, EIF4G1, TBC1D2B, APBB2, CDK6, LAMP2, SDCBP, COL2A1, CIC, SLC22A23, CSNK1A1, ZNF525, METTL13, STX2, RAB6B,
NQO1, BICRA, GIGYF1, SNX16, TTC38, KIF2A, TOR1AIP1, CDC42, HOXB8, MED22, CALD1, PRPS1, GLYR1, FEM1A, ADCY9, TENT5A, UBE2O, DPYSL2, FAM107A, GOLGA3, LMBR1, PNPLA7, CLPTM1L, LIN7C, OAZ2,
SERBP1, GPATCH8, SGTB, SBDS, VPS13D, CEP170B, RFK, TMEM97, UBE4A, SMAD5, GAD2, RBL2, NRARP, GNG13, JCAD, NOL4L, SLC25A24, METTL4, SLC67A2, NMNAT2, TEDC2, MARK3, ALAS1, DKK3, LARP4,
OCIAD1, RPN1, GGA1, RUBCN, TMEM69, LHFPL2, GOSR1, MSRB3, ZFR, SLC41A3, SLC6A8, RNF38, RRM2B, ZDHHC7, PDE4D, SMCR8, NAP1L1, SH2B3, PHACTR2, CNNM1, CDK17, C1orf216, TIA1, SEC23IP, CMTM3,
IRF9, TMEM259, NFIA, KDM2B, HEG1, SYNGR2, PCGF5, ASNS, THBS1, SPPL3, AL136295.5, AL031708.1, STX16, SIPA1L2, ADAM9, FBXL3, BMP2, NPEPPS, GRIK2, THRB, ZNRF3, RNF115, ATG10, C8orf44-SGK3, AP2M1,
SRP9, ETNK1, CPEB3, PHF2, TNS3, FAM169A, AFF4, JAG1, PPP6R1, MINK1, ENTPD6, CD83, SAE1, KCNJ3, PMP22, PRXL2A, MAGT1, ATOSB, INPP5D, NCOA3, NR2C2, NR2C2AP, SOX4, POLR3D, BCL2L13,
ZNF652, NEK3, ELAPOR2, CTTNBP2NL, FGF12, GOSR2, ZNF746, ANKIB1, CCNG2, ATG2A, BTBD3, SLC7A2, PRR7, PCDH20, MEF2A, ATIC, ZDHHC9, COQ9, MAPK1IP1L, NRIP1, ZBTB4, STC1, AGPAT5, NAV3, CBX5,
CHD7, NUDCD3, LRP8, ALKBH5, MACF1, IVD, LGMN, RNF217, AKAP11, RASGEF1A, EFHD2, MARCHF6, MBOAT2, CELSR2, ARMC8, ZCCHC17, ULK1, DCAF12, SLC31A1, PRDX6, SGK3, ZNF331, CBR4, UBE2E3, RAPGEF1,
CYB561A3, KPNB1, FAM131A, ATP5MG, DNM3, IDI1, CTTN, PAFAH1B1, EIF1AD, TAB2, EEA1, SLC11A2, POLR1C, DNASE1L1, ZNF148, PI15, NUP58, PTPRE, DGKZ, BBX, CHORDC1, TXNRD2, NAA15, PRICKLE1, STAM,
PPIF, AUTS2, EIF4EBP2, C5orf24, MAX, GABPA, TANK, ACKR3, TRAK1, MMP16, RANBP2, TMX4, TMBIM6, ZBTB11, BTG3, MTX3, PAQR6, MYBL1, AMFR, SHISAL1, HIPK2, PTCD3, MSL1, TUBB3, MAP4,
ZNF587, PPM1F, LPCAT1, DHCR24, PRLR, MED26, ZNF501, MESD, ANKFY1, ATM, CDK19, EGR1, MTF2, KIF3B, DLST, IQSEC1, UBXN7, GNAI3, AZIN1, IPO5, SLC10A7, GGA2, SLC23A2, SEMA4C, RET,
MYL6, ARID1A, POLQ, TAFA2, LAMC1, RNF168, ZNF512B, RHOU, ATP9A, IREB2, KCTD7, ZCCHC10, ZNF106, ATP1B3, FITM2, TM2D3, SLC14A1, SAT1, UXS1, EEF2K, CCDC25, CCDC117, SLC5A1, RPS6KA3, KDM6B,
TMOD2, MTTP, METAP1, DHX40, PDK4, SPOCK2, MAST4, ACVR1B, LRP12, ZC3H12C, RPTOR, HNRNPD, ELOVL5, PGRMC2, GALNT17, BTN2A1, PTBP3, EIF4E, ZNF697, KCTD16, STARD7, PDE7B, E2F8, DSG2, DYNLL2,
MCTP2, TM9SF3, SPEN, KPNA3, SLC38A2, PRELID1, ZNF169, POLK, RAB18, CTNNB1, UBR3, CDS2, FOXF2, BLOC1S5-TXNDC5, SCARB2, CCND1, MMAB, TMED10, FXYD6, SLC41A2, CLDN1, ANO6, B3GNT7, CRLF3, UBL4A,
LNPK, PPFIBP1, CYTH1, AHCYL1, RAB11FIP1, ATP6V1E1, SDC1, ACAD9, MKLN1, NDUFV3, HAND1, MAT2A, FKBP5, ZNF253, METAP2, MRFAP1, MAF, ZNF765, PDPR, PSME3IP1, TMEM64, TJP2, PKIA, CCND3, CCN2,
SORT1, NUS1, PGAP1, DVL3, GSK3B, SACS, AL136295.4, SRPRB, BAZ2B, MYORG, PRRC2C, SERTAD2, TAF8, CHMP1B, GDA, CHFR, TMEM201, POGZ, RAB3GAP1, C1orf52, RDH10, FBXO31, HDAC7, OSTC, XRCC5,
CMTM4, JCHAIN, ANKRD40, RAB40B, PRTG, TMEM41B, VAMP2, CDV3, TMEM106B, NAT9, SUMF2, EDEM3, TAF7, NEMP2, FUT9, ASPH, SPTLC1, SSBP3, PPM1D, WIPF2, PCGF3, ENTPD7, AC015813.2, CELF1, TACC1,
PTMA, TBC1D13, CHMP4C, ZNF566, EOLA1, POU2F1, B4GALT5, MTUS1, C10orf88, KAZN, DCAF7, RGS4, CBLN4, MAP3K1, SCOC, RAP2A, RASA1, CCSAP, FBXO17, NTM, KLC1, N4BP3, RETSAT, ACAT1, KMT5C,
SETX, CCDC90B, FADD, NBR1, TCF7L2, APLP2, TUBD1, AURKA, S1PR2, MMS19, SLC7A5, TAOK1, CIPC, LSM14A, WBP2, USP7, SUN1, DEK, PDPN, MAP1A, ZCCHC2, EOLA2, NFIB, HM13, IST1,
IGDCC3, PTPRB, CTDSPL, PPM1A, KLF11, TRIM23, NPY1R, NUP153, MTURN, BMP2K, SCD, AKIRIN1, FAR1, KIF23, NAP1L5, SLC1A4, TAF9B, MYOF, SMIM14, RAB8A, PDP1, BNIP3L, MAPK14, SCAMP1, SYNCRIP,
MYRF, RNF43, AL358113.1, SCD5, HARS2, ZBTB2, ZNF225, NEU3, FBXW2, OSBPL8, TRERF1, EMC10, CCDC137, IPO8, COX5A, MAP1B, NBPF10, IL6R, ZNF257, PRRC1, CCNT2, CPSF6, DIP2C, CSDE1, PLEKHG1,
RAB14, JRK, STX6, TMEFF1, HAS3, KLHL9, CRK, UNC119B, CELF2, PIK3AP1, NFYB, PLEKHB2, RTCA, LRRC59, DDX50, KITLG, PDCD10, DNAJC5, PITPNB, ARF3, TMEM178B, KCTD12, WDR1, INHBA, GXYLT2,
ZNF529, SLC35A2, UNK, PERP, EDA, LIMK2, MSI2, NDUFA12, TICAM2, MYSM1, SEC61A1, DR1, TMX3, INSIG2, OSBPL5, NHSL1, NEK6, PXDN, SGPL1, MMP1, STOX2, MAP9, GNG2, CAMTA1, SV2A,
SMIM43, SSH1, ITPRIPL2, MICU1, VRK3, ANKRD49, PTPRJ, FZD6, UTY, PHC2, NREP, HEPACAM, NT5DC1, LATS2, ATP2B4, PEX19, PDIK1L, HILPDA, G0S2, PPP2R2D, STK38, ERGIC1, ASH1L, DNAJB1, NSD2,
ORMDL3, UCHL1, NAP1L4, PDE7A, USP1, MAP4K4, ITCH, RAB22A, CLIP1, SUSD1, AL049844.1, FKBP10, SERTAD4, MRPS16, DERL1, ARVCF, SLC16A4, TET3, BCAT1, GNAS, PROSER1, ONECUT2, RNMT, PAK1, PTPN4,
XPO7, NR6A1, IL24, CYB5R1, ZNF25, CLSTN3, GOLM1, DBT, KMT2A, RBM23, GTF3C3, SRF, SLC7A11, KCTD8, GM2A, AKAP6, ZCCHC24, TMEM14C, EPHB4, CCDC68, HNRNPA2B1, HSPA4L, SF3A1, TASP1, CLN8,
UHRF1, MTFR1L, MGA, CUL4A, ATP8B1, SLC25A1, MELK, ALDH4A1, MTAP, KDM3A, IRX3, SRSF6, PJA2, USP36, NEDD4, MED13L, LASP1, QKI, DISC1, DHFR, GNPNAT1, MLLT10, MSANTD3-TMEFF1, AFP, POLR3A,
ZRANB2, GABRA1, DDAH1, ADGRB3, ZNF709, UBE2K, TCF12, ATP5ME, SPECC1L, MFF, DCP2, GRK3, MYOCD, EIF4H, MECP2, SH3PXD2A, PIGG, TNPO1, MLLT6, ATXN3, SIK1, MZT1, STAU1, PTPN11, LIPA,
ARL8B, CRIM1, SPRYD3, AK2, MATR3, HP1BP3, FERMT2, KBTBD2, KPNA4, NT5E, IFNAR1, TFAM, SIX4, SMNDC1, SRSF11, LSM8, NUAK2, NR1D2, GTF2A1, KATNAL1, CAV1, GNG12, CTSL, RREB1, BCL6B,
ZBED1, APEX2, ZNF428, FBXL18, TMED9, PHF14, ZNF714, CACNB2, LGI3, VPS37C, UBE2G2, DCP1A, NCAM1, FRYL, CLCN6, TMEM183A, PURB, ZNF814, PTN, ADNP, NFIX, MAP3K20, RFX3, TRIM25, ITGA6,
COL4A1, NIPAL3, NCOA7, SNAP91, CASK, AP2S1, NFATC3, EPS15, RNF138, NRXN1, CDC42SE2, BMP7, FAT1, SPRED1, RICTOR, TSPAN12, PLAUR, TP53INP2, GINS2, CHKA, GRSF1, PALLD, UBE2H, UHMK1, TNFRSF10B,
FNBP1, PUM2, SIAH2, XYLT1, GATAD2A, RO60, PPP3R1, GXYLT1, PPP1R12B, IER3IP1, BCLAF1, LRRC8A, PIM3, VTA1, LDHA, CLIC4, NCOA2, SPI1, ADAMTS4, CACUL1, SPCS3, PELI2, PHACTR1, HAPSTR1, TMEM132B,
UBE2L3, NAV2, SYNPO2L, SH3BP4, PPP1R9A, CEP95, COPA, PPM1K, BLTP2, NCBP2AS2, EPDR1, SCN2B, SARAF, CDKN1B, VDR, RASAL2, ARHGEF12, TDG, MID1IP1, PUM1, ZBTB26, AFAP1, SHCBP1, VXN, MAGED1,
WDR82, DOCK1, SCN3B, TXNDC15, CHL1, PXN, ARID3A, CGGBP1, MAPK10, AAMP, MRPL43, ADCY1, AMMECR1, ITGAV, LUZP1, ACO2, FOXP1, DLG2, ANKRD52, NPTXR, EMP2, IKZF2, NRXN3, NLGN2, KMT2E,
GOLT1B, USP14, ABCC5, KIF3A, PRKACB, RASSF1, NUCKS1, ENC1, CERS6, GPT2, ADAR, ZNFX1, LEMD3, DENND5B, COPS8, GNB4, ZMAT3, AHI1, ACTR1A, FN1, ZNF141, PKNOX1, LDLRAP1, NACC2, ENPP4,
DOCK4, MDM2, LRP6, NBEA, CYB561, COLGALT1, ACSL3, SLC38A1, ZBTB5, AGR2, DPM2, HADHA, DNAJC24, TBC1D20, SRSF1, EIF5B, ARHGAP29, HAT1, UBR4, ZNF385A, AP001931.2, CPD, TRIM65, ANKRA2, ZNF460,
MLEC, ZNF721, ZCCHC14, PARP10, FNBP1L, PTGS2, DTNA, DIXDC1, PICALM, NFE2L1, ARID5B, PPARGC1B, KIDINS220, C1orf115, CREBL2, NRCAM, ARHGEF37, ZNF100, UBP1, HMOX1, CLDN7, NEGR1, APEX1, VANGL1, KDM5A,
RBSN, RBM14-RBM4, TMC7, SCRN1, FAM219A, PLCB1, PALS1, GOT1, KLHL24, IDS, ZFP36L1, NR4A2, E2F3, ATP6V1C1, LYSMD3, EIF4A2, SUSD5, C14orf119, SCO1, TRAPPC3, GRPEL2, ARHGAP12, SOD2, CD2AP, ZNF589,
KIAA0930, IGF1R, RGS5, DDX17, RBM38, CTHRC1, AAK1, ZZZ3, PCF11, SCP2, MIER1, ZNF444, HK2, B4GALT1, CFL2, DYNLT1, VPS13C, PRKG1, SP1, PTGES3, REST, SSR3, ARL6IP1, NLN, DYRK2,
RGS2, SORBS2, TNFRSF21, RNF145, TSPAN3, KCTD10, BMERB1, EIF5A2, MET, FGFRL1, TMCC3, NUDT11, PLPPR4, ABCE1, PPP1R3D, ARNT, AC073508.2, TMUB2, WDR4, FOSB, ADORA2B, DCBLD1, MMGT1, SEPTIN3, DUSP5,
TTBK2, HPS4, GGA3, STXBP5L, TMPO, PIK3R1, SUSD6, MRPL19, DERPC, IL6ST, GOLGA7B, SMYD1, HOOK3, TRIM5, DNMT1, TGOLN2, TMX1, SEPTIN2, KAT2A, PLAGL2, PLCL2, C21orf91, KLF7, ANAPC16, STK35,
STMN4, PAK2, EOGT, MKRN1, ANKRD28, CCDC14, SLC35G1, MGLL, USP15, CCDC6, LURAP1L, CTIF, IGSF3, TSPAN14, SAFB, SMC1A, SKIC3, RAB3C, KCNJ11, NUP43, MLC1, ZFHX3, RBM33, C6orf89, CAMKK2,
CAMK2N1, KPNA6, H2AZ2, ITPRID2, DOK6, ZNF37A, GPRIN1, GLOD4, PTAR1, TRAPPC11, TRIM56, INSIG1, S1PR1, EDNRB, SEC16A, CABLES1, PREX1, UNC93B1, PI4KA, LYRM7, CHD2, FEM1C, NOAZFP, CLCN7, LBH,
SLC30A7, PPP2R1B, CACNA2D1, HYOU1, THUMPD1, TCF7L1, STK3, QSER1, RNF103, ZEB1, HCN3, NR3C1, NHLRC3, CDK16, PDCL, CCAR2, UBA3, SLC35B4, CPLX2, PHF13, LRRC57, SLC4A7, STX17, ABI2, ASPNAT,
USP31, C5orf15, GALC, EZR, BAG5, RRBP1, MPHOSPH6, NT5DC3, ETS1, ERG28, VPS37B, ENG, CDCA8, RAB6A, AHCTF1, HGSNAT, ZSWIM3, UBE2G1, ZKSCAN1, PDIA4, C4orf46, C1orf198, VAT1, ZMAT2, TRPC4AP,
CBL, PCMTD2, MTMR3, LRPPRC, MRPS7, ZC3H14, CYP1B1, DDIT4, NSD1, EZH1, CLASP2, FUT8, EGR2, G3BP1, PTCH1, TM9SF1, SSR1, TTPAL, IRGQ, TTC33, CAMK2A, CHTF8, SPAG9, NFATC2IP, TXNDC5,
PRKAA2, TIMM50, PRKAG2, CDC42BPA, SLC16A1, PNMA2, FIGN, OTUD4, LPL, CPA4, UTP11, TAPT1, ARL5B, STEAP2, DCAF4L2, PELI1, ZNF263, ASF1B, CMAS, PAIP2, DUSP7, ZNF516, TULP4, PGR, ZDBF2,
KIF1B, FAM133B, FOXP4, ADAM17, RAD54L2, GRIA3, SLC35D4, BMPR2, CNOT6, ZNF91, DUSP6, C3orf52, IGF2R, EIF4B, DRAM1, CPEB4, GLCCI1, MS4A7, GRK2, ZRANB1, ZNF254, SGK1, ZBTB35, CEBPG, TPP1,
HOXC6, SLC39A10, DNM1, ZEB2, FAM76B, MAP1LC3B, TRIM37, WDR26, INSR, CYP46A1, MPPED1, ZNF740, XPOT, VEGFA, EFNB2, CCNF, C1R, BRD3, TRAPPC2, LPGAT1, ATP6V1G1, AC009879.3, RUFY3, FRMD8, ASB13,
FOXK1, PRKAB2, SPAG7, RAC1, WDFY2, AKAP10, FCHSD2, CAMK2D, ZBTB34, CUX1, SSTR1, BTBD7, ZNF292, CMTR2, RAN, CHRM3, RFWD3, GNAQ, KCTD2, TSC22D1, H6PD, MYLK, TNRC6A, ZHX3, FOXN3,
NHLRC2, FTO, ERLIN1, UFL1, NPNT, ESRP1, EXOSC3, PSAP, IMPA1, CSGALNACT2, PDCD7, RALGPS2, ETV5, MPZL3, TNS1, RABL6, CLCC1, TXLNA, CSTF3, RBM47, ATP11B, VASH1, SEPTIN9, SECISBP2L, SMAD4,
MPDU1, AL592490.1, RCBTB1, KDM7A, SPIN1, MMS22L, RND3, MXD4, GAN, SS18L1, AFF1, S100PBP, TOX4, TOP2A, SNX13, MYBBP1A, CCNK, MOB1A, GSE1, ZFP30, LETMD1, CHUK, NCBP2, NDRG4, LIFR,
ACSL4, ZIC5, MSMO1, MAP3K2, GRB2, SGCB, KMT5A, PSD4, SNAI1, CREBZF, FZD4, PRKCD
